# autophagy

Organism: Candida albicans SC5314
Source: Gene Ontology annotations
Aspect: biological process
Evidence codes: IBA biological aspect of ancestor; IEA electronic annotation; IMP mutant phenotype; ISS sequence or structural similarity

The cellular catabolic process in which cells digest cellular materials, such as organelles and other macromolecular constituents, or non-self materials such as intracellular pathogens. Autophagy serves to provide essential nutrients under conditions of cellular stress; or can remodel intracellular structures during cell differentiation.

Genes annotated directly (10):
- CAALFM_C503140CA (uncharacterized protein): acts upstream of or within, IEA
- ATG13: acts upstream of or within, IMP PMID:36476055
- SEC34 (Golgi transport complex subunit): involved in, IBA
- CAALFM_C703860WA (proteinase B): acts upstream of or within, IEA
- VAM6: acts upstream of or within, IMP PMID:34057669
- VPS34 (phosphatidylinositol 3-kinase): acts upstream of or within, IMP PMID:15861817
- CCZ1: acts upstream of or within, IMP PMID:26471407
- ATG9 (autophagy protein): acts upstream of or within, IMP PMID:17185534; ISS PMID:17185534
- VMA2 (H(+)-transporting V1 sector ATPase subunit B): acts upstream of or within, IMP PMID:25038082
- VIP1: acts upstream of or within, IMP PMID:33085539

Further genes annotated to more specific terms (41):
- APG7 (Apg7p)
- ATG1 (serine/threonine protein kinase)
- ATG11
- ATG12
- ATG15 (triglyceride lipase)
- ATG17
- ATG18
- ATG5
- AUT7 (ubiquitin-like protein)
- CAALFM_C100860WA (uncharacterized protein)
- CAALFM_C103330CA (uncharacterized protein)
- CAALFM_C109060CA (uncharacterized protein)
- CAALFM_C112150CA (uncharacterized protein)
- CAALFM_C201310WA (uncharacterized protein)
- CAALFM_C210170CA (uncharacterized protein)
- CAALFM_C210470CA (uncharacterized protein)
- CAALFM_C302930WA (uncharacterized protein)
- CAALFM_C402670WA (beclin 1)
- CAALFM_C402950CA (uncharacterized protein)
- CAALFM_C403810WA (uncharacterized protein)
- CAALFM_C405350WA (uncharacterized protein)
- CAALFM_C405620CA (uncharacterized protein)
- CAALFM_CR03220CA (cysteine protease)
- CAALFM_CR06520CA (Rab family GTPase)
- CDC48 (AAA family ATPase)
- MCP1
- MEC1 (protein kinase)
- OBPA (oxysterol-binding protein related protein)
- OSH2
- OSH3 (oxysterol-binding protein related protein)
- RAD53 (serine/threonine/tyrosine protein kinase)
- SHP1 (protein phosphatase regulator)
- SNX4 (Snx4p)
- SPO72 (Spo72p)
- VAC8 (protein anchor)
- VPS13 (membrane morphogenesis protein)
- VPS15 (ubiquitin-binding serine/threonine protein kinase)
- VPS41 (Vps41p)
- VTI1 (v-SNARE protein)
- YPT1 (Rab family GTPase)
- YPT53 (Rab family GTPase)

Identifier: GO:0006914
Parent terms: is a catabolic process; is a process utilizing autophagic mechanism
Child terms with annotated genes: autophagy of mitochondrion (24); macroautophagy (44); microautophagy (15); autophagy of peroxisome (9)
